# hyperglycemia

Organism: Saccharomyces cerevisiae S288C
Source: Alliance of Genome Resources disease annotations
Evidence codes: IEA electronic annotation; ISS sequence or structural similarity

Abnormally high BLOOD GLUCOSE level.

Associated genes (23):
- PYK2 (pyruvate kinase PYK2): marker via orthology, IEA based on Pklr (Rno)
- PLB1 (lysophospholipase): implicated via orthology, IEA based on Pla2g4a (Rno)
- PKC1 (protein kinase C): implicated via orthology, IEA based on Prkcb (Rno), Prkcz (Rno)
- PLB3 (lysophospholipase): implicated via orthology, IEA based on Pla2g4a (Rno)
- GLK1 (glucokinase): implicated, ISS based on GCK (Hsa) PMID:37101203
- IZH3 (Izh3p): marker via orthology, IEA based on Adipor1 (Rno)
- CDC19 (pyruvate kinase CDC19): marker via orthology, IEA based on Pklr (Rno)
- HSP60 (chaperone ATPase HSP60): marker via orthology, IEA based on Hspd1 (Rno)
- GRX5 (monothiol glutaredoxin GRX5): implicated via orthology, IEA based on GLRX5 (Hsa)
- IZH1 (PAQR-type receptor): marker via orthology, IEA based on Adipor1 (Rno)
- SOD1 (superoxide dismutase SOD1): implicated via orthology, IEA based on SOD1 (Hsa)
- SPO1 (putative carboxylic ester hydrolase): implicated via orthology, IEA based on Pla2g4a (Rno)
- YPR1 (trifunctional aldehyde reductase/carbonyl reductase (NADPH)/glucose 1-dehydrogenase (NADP(+)) YPR1): marker via orthology, IEA based on Akr1b1 (Rno)
- AAH1 (adenine deaminase): marker via orthology, IEA based on Ada (Rno)
- MDH3 (malate dehydrogenase MDH3): implicated via orthology, IEA based on mdh-2 (Cel)
- MDH1 (malate dehydrogenase MDH1): implicated via orthology, IEA based on mdh-2 (Cel)
- MDH2 (malate dehydrogenase MDH2): implicated via orthology, IEA based on mdh-2 (Cel)
- ARA1 (D-arabinose 1-dehydrogenase (NAD(P)(+)) ARA1): marker via orthology, IEA based on Akr1b1 (Rno)
- PLB2 (lysophospholipase): implicated via orthology, IEA based on Pla2g4a (Rno)
- KEX2 (kexin KEX2): marker via orthology, IEA based on Pcsk1 (Rno)
- CYC1 (cytochrome c isoform 1): implicated, ISS based on CYC1 (Hsa) PMID:23910460
- GCY1 (glycerol 2-dehydrogenase (NADP(+)) GCY1): marker via orthology, IEA based on Akr1b1 (Rno)
- IZH2 (PAQR-type receptor): marker via orthology, IEA based on Adipor1 (Rno)

Further genes annotated to more specific terms (4):
TSA2, FAT1, TSA1, COQ2

Identifier: DOID:4195
Synonyms: Hyperglycemias; Postprandial Hyperglycemia; Postprandial Hyperglycemias
Parent terms: is a glucose metabolism disease
Child terms with annotated genes: glucose intolerance (7)
